# cell division

Organism: Mus musculus
Source: miEAA, miRPathDB GO Biological process mature

microRNAs (2):
- mmu-miR-1932
- mmu-miR-450a-5p
